# negative regulation of myeloid cell differentiation (GO:0045638)

Organism: Danio rerio
Source: FishEnrichr library GO Biological Process GeneRIF Predicted zscore
Set type: genes predicted for the term from their co-expression with genes already linked to it

Genes (64):
mafba, fgf23, irf3, bmp16, dysf, arl6ip1, sim1a, pcdh15a, tlr5b, hlx1, pkd2, cybb, inpp5d, gdnfa, blvrb, aicda, jak2a, tgfb1a, mmp25b, csrp1a, snx5, zfpm1, il1b, fli1rs, elovl5,
tgfb1b, LOC100149700, ly86, pdgfrb, pth4, ctsk, ifng1r, myb, rac2, med12, wasb, lzts2a, lyn, myh11a, cebpa, lmo2, lbx2, cxcr2, mtf1, gfi1b, adgrg1, mpx, cebp1, tfpi2, scube1,
il6st, slc7a3a, tnfrsf1a, havcr1, tnfb, mical2b, selp, cap1, tlr5a, runx1, slc7a7, ptpn6, nes, flna
